# PMC4309185 F1

Organism: Homo sapiens
Source: Enrichr library PFOCR Pathways 2023
Set type: genes read from a pathway figure of a published paper
Resource: https://pfocr.wikipathways.org/

Genes (10):
CD14 IRAK1 IRAK4 MAL MYD88 TAB1 TAB2 TLR4 TNF TRAF6

Study: PMC4309185
